# sister chromatid segregation (GO:0000819)

Organism: Caenorhabditis elegans
Source: WormEnrichr library GO Biological Process AutoRIF Predicted zscore
Set type: genes predicted for the term from their co-expression with genes already linked to it

Genes (200):
act-2, ani-1, apc-1, aptf-3, ari-1.4, aspm-1, athp-2, B0205.1, B0205.9, bath-2, bath-42, brf-1, bub-3, C08F8.3, C13G5.2, C28A5.1, C49F5.6, C50B6.3, C50F2.2, capg-2, ccep-97, cdc-25.1, cdc-5L, cdk-1, cdl-1,
cdt-2, ced-9, cfp-1, chk-1, citk-2, cku-70, cpb-3, ctf-4, ctnb-1, cyb-1, cyk-4, D2030.8, daf-18, dnsn-1, drsh-1, dsb-2, dscc-1, dsh-2, dut-1, efl-1, egc-2, emb-5, ergo-1, eri-1, F10E9.3,
F14D7.2, F14H3.5, F23D12.2, F26A1.1, F40F8.11, F41G3.6, F46B6.5, F52B5.2, F56D2.2, F57C9.4, fbxa-206, fcd-2, fem-3, fzy-1, gld-3, gldr-2, glh-3, glp-1, gon-4, H04D03.2, H31G24.3, hcf-1, hcp-1, hcp-2, hcp-4,
hcp-6, hel-1, him-1, him-17, hira-1, hrpf-2, hrpk-2, hsr-9, icp-1, ifet-1, ints-7, isw-1, jhdm-1, kle-2, klp-19, lag-1, lex-1, lin-35, lin-53, lin-54, lin-65, lsd-1, mbtr-1, mcm-10, mcm-2,
mcm-3, mcm-4, mcm-6, mcm-7, meg-2, meg-4, mei-1, mes-4, mig-5, mip-1, mip-2, mre-11, mrg-1, msh-2, mut-7, nasp-2, ndc-80, nefr-1, nop-1, npp-10, npp-15, npp-19, npp-5, npp-8, orc-1,
orc-4, orc-5, pash-1, pcn-1, pig-1, plk-1, pola-1, pold-1, pole-1, pri-1, psf-3, R09A8.2, R144.10, rad-51, rae-1, ran-1, rcor-1, rfc-3, rga-3, rif-1.1, rmh-1, rnr-1, rpb-3, scc-1, set-21,
set-24, sgo-1, sin-3, slx-1, smc-4, smc-5, smc-6, smgl-2, sna-2, snpc-1.2, snpc-4, spd-2, spd-5, spt-16, ssup-72, sumv-1, sun-1, swsn-2.2, swsn-7, T05F1.2, T19H12.2, T24D1.2, tba-1, tbg-1, tbp-1,
tdpt-1, tim-1, top-2, trcs-2, tsp-12, ulp-1, ulp-2, unc-59, usip-1, usp-46, vrk-1, W03C9.2, wago-1, wapl-1, wdr-5.3, wee-1.3, Y106G6H.6, Y119C1A.1, Y14H12B.2, Y24F12A.1, Y37E11AL.3, ythc-2, zen-4, ztf-8, zyg-12
